Organism: Dictyostelium discoideum
Source: Gene Ontology annotations
Aspect: biological process
Evidence codes: IEA electronic annotation; IGI genetic interaction; IMP mutant phenotype

Genes annotated directly (3):
- ctxA (actin binding protein): acts upstream of or within, IGI with rapgap1 (part of cellular response to cAMP) PMID:18039932 | involved in, IEA
- ctxB (cortexillin II): acts upstream of or within, IGI with rapgap1 (part of cellular response to cAMP) PMID:18039932 | involved in, IEA
- krsB (MST subfamily kinase): acts upstream of or within, IMP (has input rapA) PMID:39937679

GO term: negative regulation of protein localization to cell cortex
Any process that stops, prevents or reduces the frequency, rate or extent of protein localization to cell cortex.
Identifier: GO:1904777
Synonyms: down regulation of protein localisation to cell cortex; down regulation of protein localization to cell cortex; down-regulation of protein localisation to cell cortex; down-regulation of protein localization to cell cortex; downregulation of protein localisation to cell cortex; downregulation of protein localization to cell cortex
Parent terms: is a negative regulation of protein localization to cell periphery; is a regulation of protein localization to cell cortex
Regulates: negatively regulates protein localization to cell cortex
